Organism: Drosophila melanogaster
Source: Alliance of Genome Resources disease annotations
Evidence codes: IEA electronic annotation

Associated genes (1):
- slgA (sluggish A): implicated via orthology, IEA based on PRODH (Hsa)

Disease: schizophrenia 4
A schizophrenia that has material basis in an autosomal dominant mutation of the PRODH gene on chromosome 22q11.21.
Identifier: DOID:0070080
Synonyms: SCHIZOPHRENIA SUSCEPTIBILITY LOCUS, CHROMOSOME 22q11-RELATED; SCZD4
Parent terms: is a autosomal dominant disease; is a schizophrenia
